(2S)-2-(3-bromophenyl)-3-(5-chloro-2-hydroxyphenyl)-1,3-thiazolidin-4-one
Homo sapiens, Harmonizome dataset DrugBank Drug Targets

Link: http://www.drugbank.ca/drugs/DB08236
Set type: drug
Association: protein-drug associations by manual literature curation
Measurement: association by literature curation

Genes (7):
ACTR2 ACTR3 ARPC1B ARPC2 ARPC3 ARPC4 ARPC5
